Organism: Homo sapiens
Source: miEAA, miRWalk Pathways mature

microRNAs (209):
hsa-let-7a-5p, hsa-let-7b, hsa-let-7b-5p, hsa-let-7c, hsa-let-7c-5p, hsa-let-7d-5p, hsa-let-7e-5p, hsa-let-7f-5p, hsa-let-7g-5p, hsa-miR-1-3p, hsa-miR-100-5p, hsa-miR-101-3p, hsa-miR-103a-3p, hsa-miR-106b-3p, hsa-miR-106b-5p, hsa-miR-10a-5p, hsa-miR-10b-5p, hsa-miR-1180-3p, hsa-miR-122-5p, hsa-miR-1226-3p, hsa-miR-1226-5p, hsa-miR-124-3p, hsa-miR-125a-5p, hsa-miR-125b-5p, hsa-miR-126-3p,
hsa-miR-1260b, hsa-miR-128-3p, hsa-miR-1285-3p, hsa-miR-1296-5p, hsa-miR-1301-3p, hsa-miR-130a-3p, hsa-miR-130b-3p, hsa-miR-130b-5p, hsa-miR-132-3p, hsa-miR-133a-3p, hsa-miR-135a-5p, hsa-miR-135b-5p, hsa-miR-137-3p, hsa-miR-138-5p, hsa-miR-139-5p, hsa-miR-140-3p, hsa-miR-140-5p, hsa-miR-141-3p, hsa-miR-142-3p, hsa-miR-143-3p, hsa-miR-145-5p, hsa-miR-146a-5p, hsa-miR-146b-5p, hsa-miR-148b-3p, hsa-miR-149-3p,
hsa-miR-149-5p, hsa-miR-150-5p, hsa-miR-151a-5p, hsa-miR-153-3p, hsa-miR-155-5p, hsa-miR-15a-5p, hsa-miR-15b-5p, hsa-miR-16-1-3p, hsa-miR-16-5p, hsa-miR-17-5p, hsa-miR-181a-5p, hsa-miR-181b-5p, hsa-miR-181d-5p, hsa-miR-182-5p, hsa-miR-183-5p, hsa-miR-185-5p, hsa-miR-186-5p, hsa-miR-188-5p, hsa-miR-18a-5p, hsa-miR-192-5p, hsa-miR-193a-3p, hsa-miR-193b-3p, hsa-miR-194-5p, hsa-miR-195-5p, hsa-miR-196a-5p,
hsa-miR-197-3p, hsa-miR-199a-3p, hsa-miR-199a-5p, hsa-miR-19a-3p, hsa-miR-19b-1-5p, hsa-miR-19b-3p, hsa-miR-200a-3p, hsa-miR-200b-3p, hsa-miR-200c-3p, hsa-miR-204-5p, hsa-miR-205-5p, hsa-miR-208a-3p, hsa-miR-20a-5p, hsa-miR-21-5p, hsa-miR-214-3p, hsa-miR-215-5p, hsa-miR-216a-5p, hsa-miR-217-5p, hsa-miR-218-5p, hsa-miR-22-3p, hsa-miR-221-3p, hsa-miR-222-3p, hsa-miR-223-3p, hsa-miR-224-5p, hsa-miR-23a-3p,
hsa-miR-23b-3p, hsa-miR-24-3p, hsa-miR-25-3p, hsa-miR-26a-5p, hsa-miR-26b-5p, hsa-miR-27a-3p, hsa-miR-27b-3p, hsa-miR-28-5p, hsa-miR-296-3p, hsa-miR-296-5p, hsa-miR-29a-3p, hsa-miR-29b-3p, hsa-miR-29c-3p, hsa-miR-301a-3p, hsa-miR-302a-3p, hsa-miR-302b-3p, hsa-miR-302c-3p, hsa-miR-302d-3p, hsa-miR-30a-3p, hsa-miR-30a-5p, hsa-miR-30b-5p, hsa-miR-30c-5p, hsa-miR-30d-5p, hsa-miR-30e-5p, hsa-mir-31,
hsa-miR-31-3p, hsa-miR-31-5p, hsa-miR-32-5p, hsa-miR-320a-3p, hsa-miR-320b, hsa-miR-320c, hsa-miR-324-3p, hsa-miR-324-5p, hsa-miR-328-3p, hsa-miR-330-3p, hsa-miR-331-3p, hsa-miR-335-5p, hsa-miR-338-3p, hsa-miR-33a-5p, hsa-miR-340-5p, hsa-miR-342-3p, hsa-miR-34a-5p, hsa-miR-34b-3p, hsa-miR-34b-5p, hsa-miR-34c-5p, hsa-miR-361-3p, hsa-miR-365a-3p, hsa-miR-372-3p, hsa-miR-374a-5p, hsa-miR-374b-5p,
hsa-miR-375-3p, hsa-miR-376a-3p, hsa-miR-377-3p, hsa-miR-378a-3p, hsa-miR-380-5p, hsa-miR-421, hsa-miR-423-3p, hsa-miR-423-5p, hsa-miR-424-5p, hsa-miR-425-5p, hsa-miR-429, hsa-miR-433-3p, hsa-miR-449a, hsa-miR-449b-5p, hsa-miR-449c-5p, hsa-miR-451a, hsa-miR-454-3p, hsa-miR-483-3p, hsa-miR-484, hsa-miR-485-5p, hsa-miR-497-5p, hsa-miR-498-5p, hsa-miR-500a-3p, hsa-miR-503-5p, hsa-miR-504-5p,
hsa-miR-505-5p, hsa-miR-520b-3p, hsa-miR-589-3p, hsa-miR-590-3p, hsa-miR-590-5p, hsa-miR-595, hsa-miR-605-5p, hsa-miR-608, hsa-miR-612, hsa-miR-615-3p, hsa-miR-625-5p, hsa-miR-630, hsa-miR-633, hsa-miR-652-3p, hsa-miR-663a, hsa-miR-671-5p, hsa-miR-7-5p, hsa-miR-744-5p, hsa-miR-766-3p, hsa-miR-769-3p, hsa-miR-769-5p, hsa-miR-877-3p, hsa-miR-877-5p, hsa-miR-9-3p, hsa-miR-9-5p,
hsa-miR-92a-3p, hsa-miR-92b-3p, hsa-miR-93-3p, hsa-miR-93-5p, hsa-miR-935, hsa-miR-941, hsa-miR-98-5p, hsa-miR-99a-5p, hsa-miR-99b-5p

microRNA set: WP366 TGF beta Signaling Pathway1
